allantoin transport
Pseudomonas aeruginosa PAO1, Gene Ontology annotations

The directed movement of allantoin, (2,5-dioxo-4-imidazolidinyl)urea, into, out of or within a cell, or between cells, by means of some agent such as a transporter or pore.

Identifier: GO:0015720
Synonyms: allantoin transmembrane transport
Parent terms: is a nitrogen compound transport
Aspect: biological process
Evidence codes: IBA biological aspect of ancestor

Genes annotated directly (1):
- PA0443 (transporter): involved in, IBA
